Organism: Homo sapiens
Source: Enrichr library Azimuth 2023
Set type: marker genes of a cell type
Resource: https://azimuth.hubmapconsortium.org/

Genes (9):
- PATJ (PATJ crumbs cell polarity complex component)
- MAN1C1 (mannosidase alpha class 1C member 1)
- SYDE2 (synapse defective Rho GTPase homolog 2)
- NFIA (nuclear factor I A)
- LRRC8C (leucine rich repeat containing 8 VRAC subunit C)
- LDLRAP1 (low density lipoprotein receptor adaptor protein 1)
- DPYD (dihydropyrimidine dehydrogenase)
- EPB41 (erythrocyte membrane protein band 4.1)
- JUN (Jun proto-oncogene, AP-1 transcription factor subunit)

Gene list: Tonsil-L2-CM PreTfh
